TG(20:3n6/18:3(6Z,9Z,12Z)/20:4(8Z,11Z,14Z,17Z))
Homo sapiens, Harmonizome dataset HMDB Metabolites of Enzymes

Link: http://www.hmdb.ca/metabolites/HMDB53852
Set type: metabolite
Association: protein-metabolite associations by manual literature curation
Measurement: association by literature curation

Genes (34):
APOA1, APOA4, APOA5, APOB, APOC3, APOE, CD36, CEL, CES1, CETP, CPT1A, CPT1B, CPT2, DGAT1, DGAT2, LIPA, LIPC, LIPE, LIPF, LIPG, LPL, MGLL, MOGAT1, MOGAT2, MOGAT3,
MTTP, P4HB, PLB1, PNLIP, PNLIPRP1, PNLIPRP2, PNPLA3, PNPLA4, SLC27A1
